Organism: Homo sapiens
Source: MSigDB 2026.2.Hs, Reactome pathways

Members (8):
- SLC26A2 (solute carrier family 26 member 2)
- SLC26A1 (solute carrier family 26 member 1)
- SLC26A3 (solute carrier family 26 member 3)
- SLC26A4 (solute carrier family 26 member 4)
- SLC26A6 (solute carrier family 26 member 6)
- SLC26A9 (solute carrier family 26 member 9)
- SLC26A11 (solute carrier family 26 member 11)
- SLC26A7 (solute carrier family 26 member 7)

Gene set: REACTOME_INORGANIC_ANION_EXCHANGE_BY_SLC26_TRANSPORTERS
Inorganic anion exchange by SLC26 transporters
Exact source: R-HSA-427601
